Gene list: increased thigmotaxis
Species: Mus musculus (genes given as human orthologs)
Database: Harmonizome dataset MPO Gene-Phenotype Associations
Description: greater than average preference for staying at the perimeter walls of an open area or in an enclosed versus exposed area; may be used as an indicator of increased anxiety response (Mammalian Phenotype Ontology, MP_0002797)
Link: http://www.informatics.jax.org/searches/Phat.cgi?id=MP:0002797
Set type: phenotype
Association: gene-phenotype associations from phenotyping studies of knockout mice
Measurement: association by various assays depending on phenotype

Genes (45):
APOE, APP, ARHGEF9, ATAT1, BBS4, CACNA1C, CACNA1E, CHD6, CPLX2, CRHBP, CSMD1, CTNS, DDC, DLGAP3, DRD1, ESR2, FSHR, GPR26, GRN, HCN1, HTR1A, KCNH5, KIF13A, L1CAM, LRP5,
LRRC7, LRRTM1, MYG1, NLGN3, NPEPPS, NTRK2, OPHN1, PPARGC1A, PRKN, PRSS12, S100A10, SHANK3, SLC6A2, SLC6A3, SNAP25, SPRED1, SRR, TBX1, UCN, WFS1
